Organism: Homo sapiens
Source: Harmonizome dataset CCLE Cell Line Gene Expression Profiles
Set type: cell line
Association: gene-cell line associations by differential expression of gene across cell lines
Measurement: gene expression by microarray

High expression (403):
CAMSAP2, FER1L5, TRMT1L, AHCTF1, ODR4, DRC3, TPR, RNF2, KLK8, ARID4B, ZNF669, CGN, SWT1, IVNS1ABP, GORAB, MRPS21, VPS45, RBM8A, TFB2M, BCKDHA, FH, TBCE, ZNF717, MGC24103, KLK11,
TMEM161B, GGPS1, SYCE1, CCNA1, MDH1B, TAS2R7, PEX11B, MST1, TARBP1, ATP6V1B1, ZNF670, NDUFS1, KIF14, LOC100507277, HEATR1, ASAP1-IT1, CATSPERE, PTGDS, SIAH3, PNOC, TAF1A, NME5, THNSL1, TSEN15, TARS2,
MTMR10, VPS72, POGZ, NTN5, GGT6, PART1, LYSMD1, KLK6, CNST, RPRD2, CSRNP3, HNRNPU, GOLPH3L, SPACA6, BCAM, OR7D2, KLK5, ZFP3, CCDC146, OTUD7B, OR2L13, DOK7, ARMC3, CLEC4M, MUC16,
TRIM58, RDH13, FMO4, FGF16, RESF1, SETDB1, SCCPDH, NFS1, C1orf56, EDEM3, RNF115, CD47, NTN1, EPS8L1, LIX1, LINC00113, MBOAT1, WFDC2, ITGB8, POLR3C, SPON1, ZNF565, MTR, NOL4L, OR2W1,
DBIL5P2, RAI2, ATPAF1, PTGS1, ZNF692, VAV3, TBC1D17, OR3A1, SLC6A12, ATP1A4, FGF18, COX20, SCNN1D, PDC, PIAS3, OTUD1, CDH6, TAS2R9, SAP25, EDEM2, GON4L, HHLA1, ZNF862, GLIPR1L1, CYTH2,
OR2K2, LOC100505650, ERVV-1, MORN5, ARL13B, TMEM139, NRAD1, LINC00474, N4BP2L2, PRKAB2, EMX2, RAB11FIP4, BROX, LINC00208, PHACTR4, PRUNE1, UPK1B, FAM81B, LRRTM1, EMX2OS, APOA1, EGFL6, SOX17, CHODL, CCDC6,
CLN5, LOC400654, PSMB4, PSMD4, FGF23, DAPL1, GJA8, ATP5F1C, SPOCK2, ZNF112, BBOX1, DYNLRB2, NAXE, SMPDL3B, CLDN9, GABRA2, PCDHGA10, KCNIP4, TMCC3, CROCCP3, ENDOU, TMC4, LOC100506122, RSRP1, MIA3,
PMCHL2, CHML, COX6B1, RHPN2, NDUFA10, DDX59, CCT5, LRATD2, ST6GALNAC1, CXCR6, COA6, ADAMTS15, ZNF789, ING4, MYL11, LGALS8, NKAIN3, CKMT2, SLC35B3, SCGB2A1, LRRC74A, LINC00051, KCTD12, HMGB4, MSLN,
CTTNBP2, CATSPERG, ATP5ME, LOC100505912, ASAP1, PGS1, EPCIP-AS1, TUFT1, IMPG2, GP6, COQ8B, TMTC1, HIF3A, C11orf42, OR3A2, SDCCAG8, AMOT, ISOC2, ERGIC3, KLK10, RBM34, BCAT2, AJAP1, ALOX12P2, ENSA,
SSC4D, CIC, LRRN1, MTG2, KLHL14, APOE, SPATA31G1, ARRB2, BOLA1, HMGCL, DMAC2, NDUFA3, PEA15, THAP4, CYP2S1, BNC2, LY6G6C, WT1, SLC6A13, CYP1A2, SLPI, GJB4, RAP1GAP, TMEM132C, LINC00163,
FXYD7, KCNB1, OR5V1, RYR1, AFDN-DT, IFT57, GRAMD1C, AIF1L, AFAP1L2, C10orf67, PCMTD2, NPBWR1, APH1A, REC8, KRT23, ANO2, POLR3GL, CMTM6, KASH5, PHF20, NSUN6, GUSBP1, HPN, ZNF281, ZNF687,
NEU1, CIART, ADSS2, SSUH2, MAL, SST, PPIC, OSBPL2, CTAGE11P, ZBED2, OGDHL, WNT10A, TMPRSS3, LOC642852, AKAP6, PDE4DIP, PI4KB, PRG4, SPHK2, CSNK1G2-AS1, ALKBH6, CDC23, ZNF695, PRKCI, GLIS3-AS1,
LINC00550, ZNF124, LMO3, TAS2R8, PALMD, EMC10, ST20, ZNF672, TMOD1, LOC100129098, DNAI4, PIGG, SPANXA2-OT1, PEX5L-AS2, TOMM20, OSTCP1, CRABP2, CCDC191, PCDHA9, VN1R1, LINC00615, SMCR5, GUCY1B1, LONRF2, CHD1L,
PTH2R, TLR8-AS1, LOC647323, EPB42, ERBB4, SRGAP3, CLIC5, RBP1, ADGRL2, PPEF2, H19, SF3B4, PAX5, SCGB1D2, PROK1, SLC28A2, DCLRE1C, SPART-AS1, PRKCG, GAL3ST2, LIPF, INHBB, TXNIP, KHDC4, PILRB,
HECW1, GALNT17, UQCC1, CC2D2B, BAIAP2, CSN2, CERK, ZNF596, LOC100507562, MIEF2, CLDN10, OR10A5, PBXIP1, ATP5PF, NCAM1, GRM7, RAB25, OBP2B, ZNF547, FABP2, SLC34A2, C10orf62, KLHL24, HCG9, RNPC3,
DNAH6, DELEC1, LOC143188, CCDC30, GNPDA2, SERTM1, WT1-AS, YPEL2, IL4I1, GARNL3, SFTPD, LOC285847, GUSB, LYG2, BICD1, RELL1, ASPNAT, NPAS3, FLG2, SLC4A5, USP29, HSD17B14, TPK1, LOC100131347, TAS2R1,
SLC1A6, RHEX, DESI2

Low expression (245):
TXN TBP PTP4A1 ZNF451 GALNTL5 GPT DOT1L TLX3 SLC25A32 TIMM29 NUP188 CYB5R4 ANP32D ASCC3 ESX1 GFER HSF2 SRPK3 CLTB NR1I3 WAPL SART1 PPIL4 RBBP5 PANX3
TAOK2 AKIRIN2 LSM6 RAD23B ZBTB25 UBE2A FAF2 RNGTT CDC40 SOD2 GOPC C1QTNF4 SYNCRIP ANP32B RAP2C TAB2 CSNK1G2 CUL1 TANGO6 PTBP3 H4C3 TRIML2 CDPF1 PCMT1 B3GALT5
ELK4 SLC5A10 JMJD4 DRAP1 MTFR1 TUBGCP5 ARHGAP11A PFDN2 HNRNPF CEP57L1 TOR3A SIVA1 RERGL UFL1 PHF3 TMA16 CEP20 RWDD1 TNFAIP8 UIMC1 STX6 HBS1L SLX9 BRF1 ASF1A
ATF6 TFB1M PREP OSTM1 TXLNGY HPRT1 P2RY13 ZUP1 ZC3H18 ERN1 EXOC2 DDX19A MTHFD1L FLJ16779 KATNA1 EXOC5 HAUS2 TLNRD1 GATAD2A UBE2I RBM28 PARP16 FBXO30 KCNC4 H2AC16
TTC9C TIRAP KLC2 GNG3 MGME1 XAGE3 CYB5B FAU DDIT4 EIF4EBP1 RARS2 TNP2 BLOC1S6 RSL24D1 SSRP1 INTS7 CFDP1 TRMT11 OPCML SCAF8 ZBTB2 CDCA4 NOP16 LARP1B POP1
HHATL KHDC1L MACROD1 CAPN11 MRPL18 SF1 MAP3K7 DPEP3 RBMX2 TMEM185A C6orf120 IGF2R ARMC8 ARHGAP10 TOR1AIP1 FBXL4 NEUROG2 PPP4C RHBDD3 ELP1 TRAF3IP2-AS1 TNFRSF4 PSMB1 EXTL3 RAB27A
NAPG INTS1 TMX1 PHF5A APEX2 GSPT1 VBP1 RNMT LPGAT1 HUWE1 AVL9 ACBD6 KXD1 NXT1 STAG1 CSTF2 SEC63 SIK2 NANP SLC39A12 HNRNPH3 VMA21 MAPKAPK2 CUL4B TBATA
ABT1 NEK2 RPF2 LRRC28 AP3D1 PEX3 CARM1 SUPT3H DUS3L UBB LMNB2 PSMC3 PDZD8 EIF1AD TMEM63A LBR AGO2 ORC3 HSF1 CTNNAL1 ARPP19 MED14 NRAP LINC02877 POLA2
MRPS10 COL17A1 PDCD7 MAP2K2 BNIP2 FGF10 C9orf85 NTMT1 PDCD2 SPOCK3 AMD1 BTN3A2 RELA ZFP91 HDAC2 ABCG5 KAZALD1 SF3B5 FAM110A WDR76 EQTN IL17RC INO80E IMPDH2 ARL2
ARIH1 MAP2K5 KRT27 TYMS STIMATE SH3GLB1 ORC2 ISY1 IGLV4-60 LOC171391 UBE2J1 NUF2 ZNF7 NAT10 BTBD2 FLJ32790 NDE1 NCLN HIKESHI CHRAC1

Gene set: CAOV4
disease: adenocarcinoma (ovary primary) (Cell Line Ontology, CLO_0002196)
